# cell migration involved in sprouting angiogenesis

Organism: Homo sapiens
Source: Harmonizome dataset GO Biological Process Annotations 2023
Set type: biological process
Association: gene-biological process associations from curated gene annotations
Measurement: association by literature curation

The orderly movement of endothelial cells into the extracellular matrix in order to form new blood vessels involved in sprouting angiogenesis. (Gene Ontology, GO_0002042)

Genes (18):
MIA3 ROBO1 SRF GPLD1 FGF2 EPHB4 NR4A1 KDR GREM1 EFNB2 CRIPTO ADTRP VEGFA SLIT2 PIK3R3 EGR3 NELL1 AKT1

Link: http://amigo.geneontology.org/amigo/term/GO_0002042
